GO term: regulation of cell junction assembly
Species: Danio rerio
Database: Gene Ontology annotations
Description: Any process that modulates the frequency, rate or extent of cell junction assembly.
Identifier: GO:1901888
Parent terms: is a regulation of cellular component biogenesis; is a regulation of cellular component organization
Regulates: regulates cell junction assembly
Child terms with annotated genes: regulation of synapse assembly (34); regulation of cell-substrate junction assembly (5); negative regulation of cell junction assembly (1); positive regulation of cell junction assembly (18)
Aspect: biological process
Evidence codes: IBA biological aspect of ancestor

Genes annotated directly (2):
- rock1 (Rho-associated, coiled-coil containing protein kinase 1): involved in, IBA
- rock2b (rho-associated, coiled-coil containing protein kinase 2b): involved in, IBA

Further genes annotated to more specific terms (39):
srgap1a, slitrk5b, grid1b, cfap77, grid1a, mycbp2, clstn2a, pdzd11, slitrk4, srgap2, negr1, ephb3a, slitrk1, ccdc141, grid2, ek1, arhgap32a, srpx2, clstn1, clstn2b, arhgap4b, slitrk3b, obsl1b, slitrk2, lin7a,
slitrk6, efna5b, cpeb3, si:zfos-741a10.3, arhgap33, lrrc4bb, tncb, vegfaa, vcam1a, clstn3, lrrc4ba, dusp3a, arhgap32b, srgap3
